endonucleolytic cleavage to generate mature 5'-end of SSU-rRNA from (SSU-rRNA, 5.8S rRNA, LSU-rRNA)
Macaca mulatta, Gene Ontology annotations

Endonucleolytic cleavage between the 5'-External Transcribed Spacer (5'-ETS) and the 5' end of the SSU-rRNA of a tricistronic rRNA transcript that contains the Small Subunit (SSU) rRNA, the 5.8S rRNA, and the Large Subunit (LSU) rRNA in that order from 5' to 3' along the primary transcript, to produce the mature end of the SSU-rRNA.

Identifier: GO:0000472
Parent terms: is a endonucleolytic cleavage of tricistronic rRNA transcript (SSU-rRNA, 5.8S rRNA, LSU-rRNA); is a rRNA 5'-end processing; part of maturation of SSU-rRNA from tricistronic rRNA transcript (SSU-rRNA, 5.8S rRNA, LSU-rRNA)
Aspect: biological process
Evidence codes: IBA biological aspect of ancestor

Genes annotated directly: involved in, IBA (5):
- ABT1 (activator of basal transcription 1)
- FCF1 (FCF1 rRNA-processing protein)
- NOC4L (nucleolar complex associated 4 homolog)
- NOP9 (NOP9 nucleolar protein)
- TBL3 (transducin beta like 3)
